GO term: P-body
Species: Macaca mulatta
Database: Gene Ontology annotations
Description: A focus in the cytoplasm where mRNAs may become inactivated by decapping or some other mechanism. Protein and RNA localized to these foci are involved in mRNA degradation, nonsense-mediated mRNA decay (NMD), translational repression, and RNA-mediated gene silencing.
Identifier: GO:0000932
Synonyms: cytoplasmic mRNA processing body; P body
Parent terms: is a cytoplasmic ribonucleoprotein granule
Aspect: cellular component
Evidence codes: IBA biological aspect of ancestor; IDA direct assay; IEA electronic annotation; ISS sequence or structural similarity

Genes annotated directly (3):
- APOBEC3G (apolipoprotein B mRNA editing enzyme catalytic subunit 3G): located in, IEA; ISS | is active in, IBA
- APOBEC3H (apolipoprotein B mRNA editing enzyme catalytic subunit 3H): is active in, IBA | located in, IEA; ISS
- TRIM5 (tripartite motif containing 5): located in, IDA PMID:22078707

Genes annotated directly: located in, IEA | is active in, IBA (5):
APOBEC3A, EDC3, APOBEC3B, DCP2, EDC4

Genes annotated directly: located in, IEA (43):
CSDE1, C9orf72, ZC3H12D, TRIM21, APOBEC3F, MEX3A, FAM184A, EIF4ENIF1, IGF2BP1, GARRE1, IGF2BP2, YTHDF3, PLCD4, ZFP36L1, AGO4, ZC3H12A, PSMA4, EIF4E2, ZFP36, PSMC3, NANOS2, NOCT, SHFL, APOBEC3C, IGF2BP3,
PTBP1, PSMA2, DIS3L2, MOV10, AGO1, YTHDF1, CNOT9, PAN3, RC3H1, MEX3B, RC3H2, EIF4E, LSM1, YTHDF2, AGO2, SYNE1, AGO3, PUM1

Genes annotated directly: is active in, IBA (12):
TNRC6C, CNOT8, TNRC6B, LSM3, SAMD4A, CNOT7, DCP1B, AICDA, SAMD4B, DCPS, LSM6, CNOT2

Genes annotated directly: is active in, IBA | located in, IEA (14):
LIMD1 AJUBA PAN2 DDX6 DCP1A TRIM71 PNRC2 WTIP CNOT1 LSM14A CNOT3 TNRC6A PATL2 PATL1
